lymphocyte costimulation
Rattus norvegicus, Gene Ontology annotations

The process of providing, via surface-bound receptor-ligand pairs, a second, antigen-independent, signal in addition to that provided by the B- or T cell receptor to augment B- or T cell activation.

Identifier: GO:0031294
Synonyms: lymphocyte co-stimulation
Parent terms: is a immune system process; is a positive regulation of lymphocyte activation
Child terms with annotated genes: T cell costimulation (26); B cell costimulation (4)
Aspect: biological process
Evidence codes: IEP expression pattern

Genes annotated directly (1):
- Il6 (interleukin 6): involved in, IEP PMID:22417871

Further genes annotated to more specific terms (28):
- Cd80 (Cd80 molecule)
- Efnb3 (ephrin B3)
- Efnb1 (ephrin B1)
- Il4 (interleukin 4)
- Tnfsf4 (TNF superfamily member 4)
- Cd5 (Cd5 molecule)
- Cd320 (CD320 molecule)
- Tnfrsf13c (TNF receptor superfamily member 13C)
- Tnfsf14 (TNF superfamily member 14)
- Tnfrsf14 (TNF receptor superfamily member 14)
- Cd24 (CD24 molecule)
- Lgals1 (galectin 1)
- Cav1 (caveolin 1)
- Cd160 (CD160 molecule)
- Lgals8 (galectin 8)
- Ccl19 (C-C motif chemokine ligand 19)
- Vav1 (vav guanine nucleotide exchange factor 1)
- Icos (inducible T-cell co-stimulator)
- Spn (sialophorin)
- Ccl21 (C-C motif chemokine ligand 21)
- Efnb2 (ephrin B2)
- Cd274 (CD274 molecule)
- Dpp4 (dipeptidylpeptidase 4)
- Card11 (caspase recruitment domain family, member 11)
- Cd81 (Cd81 molecule)
- Cd3e (CD3 epsilon subunit of T-cell receptor complex)
- Cd28 (Cd28 molecule)
- Tnfsf13b (TNF superfamily member 13b)
